Macrophage, Lumbar vertebra
Homo sapiens, CellMarker 2.0

Cell Ontology: CL:0000235
Papers: Revealing the Immune Infiltration Landscape and Identifying Diagnostic Biomarkers for Lumbar Disc Herniation. Frontiers in immunology 2021 (PMID 34122424)
Tissue: Lumbar vertebra
Condition: normal

Marker genes (2):
- CD163 (CD163 molecule): experiment (PMID 34122424)
- CCR7 (C-C motif chemokine receptor 7): experiment (PMID 34122424)
